Organism: Drosophila melanogaster
Source: Gene Ontology annotations
Aspect: molecular function
Evidence codes: IBA biological aspect of ancestor; IEA electronic annotation

Genes annotated directly (2):
- Cerk: enables, IBA
- Mulk: enables, IEA

Further genes annotated to more specific terms (17):
CG31140, CG34384, Dgk, Dgkepsilon, fab1, fwd, Pi3K59F, Pi3K68D, Pi3K92E, Pi4KIIalpha, Pi4KIIIalpha, PIP4K, PIP5K59B, rdgA, Sk1, Sk2, sktl

GO term: lipid kinase activity
Catalysis of the phosphorylation of a simple or complex lipid.
Identifier: GO:0001727
Parent terms: is a kinase activity
Child terms with annotated genes: ceramide kinase activity (2); ATP-dependent diacylglycerol kinase activity (6); sphingosine kinase activity (2); phosphatidylinositol kinase activity (10)
